Organism: Homo sapiens
Source: Alliance of Genome Resources disease annotations
Evidence codes: IAGP association of genotype and phenotype

Associated genes (1):
- MCM5 (minichromosome maintenance complex component 5): implicated, IAGP

Disease: Meier-Gorlin syndrome 8
A Meier-Gorlin syndrome that has material basis in compound heterozygous mutation in the MCM5 gene on chromosome 22q12.
Identifier: DOID:0080255
Synonyms: MCM5-RELATED CONDITION; MGORS8
Parent terms: is a autosomal recessive disease; is a Meier-Gorlin syndrome
